Organism: Homo sapiens
Source: Enrichr library Rare Diseases AutoRIF ARCHS4 Predictions
Set type: genes associated with a disease
Resource: https://amp.pharm.mssm.edu/geneshot/

Genes (200):
PIK3CD, KLF13, CSK, VASP, GAK, APOBR, HLA-DRB1, GMIP, ARRB2, ITGAX, LITAF, ARHGAP45, SH3BP1, UNC93B1, LILRB2, LILRB3, WAS, N4BP1, PPM1M, PARP12, ADAM8, PIK3R5, IRF5, DNM2, MCL1,
PLCB2, CDC42SE1, MBD2, XPO6, HLA-E, LAPTM5, LSP1, RIN3, CHST11, CTSS, ZC3H12A, RHOG, AMPD3, CRTC2, NADK, SLC15A3, ARHGAP4, CHST15, ZNFX1, PPP6R1, CYBA, KHNYN, CYTH4, CORO1A, DENND4B,
CD4, IL10RA, FMNL1, MAN2B1, PLEKHO2, GNAI2, CYTH1, PILRA, OGFR, WIPF1, MGAT1, ANXA11, IKZF1, PARP14, DOCK8, TBC1D2B, AKNA, MYO9B, FURIN, PTPN1, OSCAR, GRAMD1A, WDR81, NBEAL2, EHBP1L1,
STAT6, ARHGEF2, TNFRSF14, PARP10, SMAP2, RELT, MSN, PRMT2IP, PIM3, ADGRE5, LYN, PPP1R18, ADCY7, ERAP1, RAB35, LRP10, DOCK2, HELZ2, RPS6KA1, STAT5A, PIK3AP1, IL17RA, SECTM1, SIPA1, IGF2R,
TGOLN2, ZNF710, RUNX3, TRAPPC10, FOSL2, PTPN6, MYO1G, NCF1, GRN, LCP1, STXBP2, PRKCD, NOD2, CCR1, TNFRSF1B, TRAF1, MAPKAPK2, AP5B1, NFKBIE, KDM2A, TLR2, EHD1, ISY1-RAB43, EML3, GBP2,
WDR1, OAS2, ARHGAP27, GPSM3, MX2, FGR, RASSF5, TMEM127, TFEB, TCIRG1, GRK2, TGFB1, RAPGEF1, NLRC5, CD53, DHX58, TLN1, NFKB1, CTDSP1, TICAM1, SEPTIN9, BCL3, ELF4, NCF1B, SBNO2,
TLR8, IRF1, KIAA0040, CSF2RB, ARHGEF1, NFKB2, ADAR, STX11, CMTR1, MVP, NCKAP1L, ZDHHC5, NCF2, SUN2, PTK2B, TRIM25, TNFAIP2, SQOR, STK40, HLA-B, EFHD2, HCLS1, TAP1, RELB, HLA-A,
CTSZ, THEMIS2, RNF213, HCK, FBRS, NCF1C, TMC6, LGALS9, SPI1, TEP1, ANAPC2, TNIP1, IL4R, ELL, AOAH, UPF1, ARAP1, RNF19B, TYMP, NINJ1, LCP2, GRK6, TYK2, ARHGAP30, ARHGEF18

Set: Primary effusion lymphoma
